# P-body

Organism: Homo sapiens
Source: Harmonizome dataset COMPARTMENTS Text-mining Protein Localization Evidence Scores 2025
Set type: cellular component
Association: protein-cellular component associations from automated text-mining of biomedical literature
Measurement: association by text-mining

Genes (1000):
DDX6 DCP2 DCP1A XRN1 EDC3 TNRC6A LSM1 G3BP1 EDC4 TIA1 AGO2 PABPC1 LSM14A TIAL1 EIF4E EIF4ENIF1 EIF4G1 AGO1 DICER1 PATL1 UPF1 FUS ELAVL1 MOV10 YTHDF2
FMR1 LSM4 CNOT1 DROSHA TARDBP EIF4A1 EIF4A2 ATXN2 CPEB1 HNRNPA1 CAPRIN1 ZFP36 DGCR8 HNRNPA2B1 PIWIL1 FXR1 PIWIL4 TNRC6B YTHDF1 XPO5 DDX3X EIF3B YTHDF3 TNRC6C G3BP2
CNOT6 UPF2 AGO3 YTHDC1 NBDY DCP1B SMG7 HNRNPC AGO4 APOBEC3G UPF3A FXR2 SMG5 LSM14B METTL3 LSM7 EIF2S1 IGF2BP1 DDX4 HNRNPD YBX1 YTHDC2 CELF1 LSM2 HNRNPDL
MYC CPEB3 ZFP36L1 RC3H1 MEX3D PARN SMG6 LSM3 ALKBH5 METTL14 HNRNPK XPO1 KHSRP CNOT7 GEMIN5 EIF4A3 LIN28A EIF2AK4 EIF2AK2 DIS3L2 PUM2 NXF1 LARP1 SRSF3 LSM8
FTO RIDA NGDN UBAP2L TUT4 STAU1 MATR3 CNOT3 TDRD9 DCPS APOBEC3F WTAP RBM8A CNOT9 NANOS2 DDX5 PIWIL2 ZNF318 PABPN1 EIF4B PCBP2 TDRD1 CNOT6L CNOT2 HSPA4
DDX1 GAPDH EWSR1 PUM1 UPF3B CPEB2 SLC6A4 CPEB4 ALKBH1 PAPOLB EIF4E2 PAPOLA RNASEL NCBP1 ADAR RIGI MBNL1 DDX17 RBMX XRN2 STAU2 CASC3 DYRK3 TARBP2 PAPOLG
ATXN2L RACK1 LSM6 DHX9 SRSF1 DND1 SRSF2 MEX3A KHDRBS1 CCHCR1 TP53 MAEL MARF1 CNOT8 VIRMA CNOT4 NCBP2 DIS3 VCP FBL SYNCRIP MTOR DHX36 ZC3H12A PGK1
SMG1 PUM3 EIF4G3 NONO PTBP1 RRM1 HNRNPA3 NUFIP2 TENT2 NPM1 EIF5 EIF4G2 DNAJC5 TRIM71 MEX3C ZC3HAV1 TNPO1 NLRP4 YBX2 COIL ILF3 SRSF10 MAGOHB SFPQ HSP90AB1
DDX25 TDRD7 EXOSC10 PNRC2 HSP90AA1 PURA SH2D3C TDRD6 ELAVL2 IFIH1 PABPC4 RPS6 RRM2 UBQLN2 PRMT1 HNRNPL CSDE1 GOLPH3 EIF3E METTL16 NUDT16 EIF2AK1 PNPT1 ZFP36L2 SHFL
LGALS4 FAM107B ELAVL4 DAZL TUT7 IGF2BP2 CNBP DEDD ZC3H13 NUTF2 PRRC2A AKR1C3 DDX20 EIF1 LSM12 IPO8 ZNF569 ASCC3 SKIC2 HNRNPU DIS3L PTEN MBNL2 ZNF692 PRMT5
POLR2D MAVS DNAJB1 HNRNPH1 SLCO6A1 IFNB1 ALYREF PABPC1L NUP98 GLE1 H3-3B PRNP GIGYF2 RBFOX1 H3-4 PNLDC1 H3C7 H3-5 H3-7 H3C13 EIF6 RANBP2 SOD1 PRKRA EEF1A1
PABPC3 PLD6 ZNF629 ZNF763 ZNF44 ZNF501 MEX3B ZNF436 ATXN10 DNAH8 AKT1 APOBEC3H IGF2BP3 SNCA TRIM25 PATL2 EEF2 CBLL1 CELF2 TNF DDX56 PMCH TDRD3 USP32 SMN1
SND1 MTREX RC3H2 MAPT RBM15B APOBEC3C PPEF1 LIMD1 CPSF6 EIF4E1B PSPC1 DDX39B ANXA11 IRF3 DBR1 MBNL3 PXDNL LSM5 TAF15 CNOT10 MOV10L1 GEMIN2 ERI1 RBM14-RBM4 ALG1
MEIOC HNRNPH2 NANOG PDCD4 NANOS1 NME2 SOX2 DHX15 TDRD5 LIN28B ZCCHC4 HMGA2 CTNNB1 CCND1 PCBP1 RANGAP1 SMG9 SRSF7 HNRNPM POU5F1 HBS1L CIRBP ANG SMG8 SDHC
CDK1 HDAC6 DHX30 NUP153 PABPC5 SQSTM1 EXOSC8 IGF2 RNF17 TGFB1 TUT1 HNRNPF APOBEC3A_B EXOSC9 SAMD4B POLR2G APOBEC3D APOBEC1 CGAS TBCD SAMD4A EIF4H EIF3C TBK1 SDHD
SUMO1 GTSF1 SMN2 EIF3H BCL2 UNC119 EGFR SERBP1 PEPD RBM4 ZCCHC3 SH2D3A TOE1 PIK3CB RAD51 HIF1A PIK3CA PIK3CG PPP1R8 MAPKAPK2 CLSTN1 EIF5B RABIF TOB2 EXOSC3
PAICS TRAF6 PFDN4 IFNA1 SRC RPTOR DHX29 ALKBH3 SNRPA ABCE1 RNASE7 HSPA8 SNRPB CNOT11 CD4 HNRNPAB H2BC21 PAIP1 CSDC2 SETX SAFB SKIC3 RNASET2 NANOS3 WTIP
TSLIG3A KCNG1 EXOSC4 PRRC2C PML DDX39A MSI1 DXO BDNF IL6 EIF2S2 CCNL2 TRAT1 RPS6KB1 ZNFX1 SPOP APOBEC3B ILF2 EIF4E3 EIF2AK3 CYFIP1 HOXB8 RIMS4 GEMIN4 NCK1
UBP1 TENT4B EIF3D ATXN1 PHAX NXF2 GABARAPL1 UBE2I APOBEC2 PCNT ZNF598 RBFOX2 NXF2B GABARAPL2 DMPK HNRNPA0 EIF4EBP1 PABPC4L NOP56 TBP CDPF1 ATXN3 STAT3 SLBP ZAR1
HDAC1 QKI INS JUN APOBEC4 NUP62 IFIT1 NXF3 DYNC1H1 ADA KLF4 SEC13 ATM OPTN DDX23 MECP2 CAMK2A KCNF1 ADCY10 U2AF2 CDK6 DDX60 NUP133 METTL5 NOCT
SAMHD1 EXOSC6 PARP12 LARP1B LARP4 RPS28 NUP214 EXOSC5 SIRT1 AMBP APP ATPAF1 CANX TRIM32 SPECC1 STRA8 NUDT3 DHX58 NSUN2 CDK2 PIWIL3 CCNA2 DAZ1 HSPB1 ANKS3
HNRNPR CASP3 IRAK1 HSPB2 DDX18 HSPB3 EIF4EBP2 IFNG EIF3L MDM2 EXOSC7 ADARB2 PARP1 ISG20 GIGYF1 MSI2 PABPC1L2A PTBP2 ZCCHC7 SRPK1 KAT2B CREB1 STAT1 CALM3 BRD4
POTEF CD302 PRSS57 RPL7 CCNB1 MYB HSPB8 BRCA1 CHD7 EIF3G AKT3 IL1B ZFAND1 TLR3 EIF4EBP3 NOL12 RUVBL1 EP300 E2F1 LLGL1 KPNA2 DDX47 ATXN3L CDK4 RPS3
RBM22 NFKB1 RBM45 DHX33 MYH14 LARP4B NXT1 IER3 ZNF207 FOS SRP19 PAIP2 SNRNP70 POLR2A TP53BP1 ETF1 ICOS ULK1 DNMT3A BCDIN3D SEC16A EGF ATG7 DHX34 MAT2A
ASZ1 NUP155 SKIC8 CCT2 NUP107 SNRPD3 ARHGAP32 TBL1X TDRKH CSF2 DAXX CBX5 MAP3K15 STK24 LAMP1 DKC1 EFTUD2 ESR1 ASB2 SH3BP5 FAM120A LARP6 RANBP1 CALML5 CRY2
POLR2J CHEK2 CDKN1B GRB7 CCNT1 CALML6 CALML4 MAP1B RAN EXOSC2 LSM10 CALML3 NUDT21 SNRNP200 YBX3 DNMT1 EEF2K MYOD1 MX1 LMNA CDK9 RPL5 RBM3 DDX41 TLR7
DNMT3L ATG5 CCNA1 WDR62 NUP85 POLI ARID5A RUVBL2 EIF2B5 IKBKE PLK1 MKNK1 H2AC19 RNPS1 HDAC9 PKM RGPD2 DDX60L H2AC20 TACC3 TCHP MCRIP1 SUPV3L1 WASL ATXN7
NOP2 DDX46 SCARA3 PPP3CA TJAP1 TNKS L1TD1 SSB CD8A EXOSC1 DAZAP1 RHOA FZR1 THOC2 YAP1 ACE MMUT SRRT LIMK1 EZH2 CXCR4 CCL2 CNTLN ANKRD52 DDX52
CLN3 ZPR1 PNRC1 TRA2B PRKACB ACKR5 CEP135 IFIT2 NUCB1 BAG3 NPHS1 ZEB1 DHX16 PSORS1C1 SIDT1 TCF19 EIF2B4 DDX3Y HAX1 KAT2A EIF2S3 EIF2B3 RAB11A CDA GEMIN6
IRF7 GRN NUP35 IL2 TRMT6 CCND2 SART1 PPP1R15A SRSF9 EIF3I KDELR1 E2F3 PFN1 NUP50 ELAVL3 ZNF362 TRIM21 TP53INP1 MAPK3 TRDMT1 TAF11 EIF3J CARHSP1 NUDT12 TSEN2
XBP1 HDLBP APOB PRKACG CXCL8 PYM1 BBOX1 SMPD3 EIF5AL1 YY1 SERPINA5 TSG101 SNRPE DDX24 RPS6KB2 CSNK1A1 SENP3 PRKDC SNAI1 ZEB2 DNMT3B CDKN2A LMNB1 HDAC3 CD63
CEBPD RCOR1 PARG TMC6 FOXM1 SYMPK SRRM2 AHCTF1 HDAC2 ATF4 GSK3B CHMP2B NAB2 ISG15 BICD1 SP100 ERBB2 GCN1 EEA1 NUP160 PTGS2 POLR2L SLF1 TRIM5 CCNE1
INSR MAP3K4 SEC63 CREBBP FASTK SART3 SYN3 RAD52 NOVA1 RAB5A HDAC4 PIK3C3 LSM11 CTCF PPP1CC RTRAF LRPPRC MAP2K1 CYP4V2 H2AX CALR CMTR1 DYRK1A GOLGB1 SRSF6
GTPBP2 RBM38 RBM47 SYN1 CSTF2 FGFR2 PCNA DDX42 BTG4 H1-0 CDK5RAP2 RPL7A TOB1 ELOB RTCB CERKL ZCCHC8 JMJD6 DHFR SYN2 BECN1 OASL DVL1 BCL2L11 PRMT7
EIF2B1 LTN1 ANXA2 OAS1 PRPF31 GRSF1 EIF2B2 RNGTT AXIN1 RNASE1 IFNAR1 AREG ERN1 HENMT1 IL10 XIAP FOXO3 BICC1 PPP4R1 TSNAX SOCS1 NBR1 OAS3 CUL5 SLC1A5
VEZF1 NDC1 DDX10 MYD88 CDC42 RSAD2 PQBP1 PRKN EEF1B2 GRB2 WEE1 CWC22 ANKS6 TRMT61A NOVA2 SRY UBAP2 EGR1 SYNE1 RNASEH1 SMARCA4 GOLGA2 RBM7 GLB1 PITX3
PARK7 SYCP3 NUFIP1 CDC25A RNF4 PNN ALK TRIM28 STIP1 CEP192 EIF3F SETDB1 SSR1 MRLN VAPA FN1 NRAS IGF1 SASS6 NEUROG2 PPP1CA KPNA1 RB1CC1 BCL2L1 SMAD4
HNRNPA1L2 UBA2 CYCS ATG3 BTG2 SAE1 RO60 ENO1 OGFOD1 SMAD3 INTS6 METTL4 NEDD4L ROCK1 RPL3 TERT PKNOX1 ZFP3 ZUP1 TUBA4A SOS1 PINK1 TDRD12 RARA GEMIN8
ERVW-1 XRCC6 ELP3 TSLIG3B HOXA9 SRSF4 OTUD4 RPS25 DNAAF3 SRSF5 SPAAR TRMT112 FGF8 ADAT3 HIPK3 ATG12 SRP14 RBM24 LATS2 MVK EEF1A2 HPRT1 DAZAP2 ZFPM2 RBP7
DNAJC3 VCX3A SLC25A21 MSL2 HDAC8 CD300C ATG13 CTRL UBE3A IPO5 DDX27 PNISR FBXW7 BACE1 SRSF8 TMEM97 TUG1 RNF135 ABCF1 STUB1 CLUH RPL26 PRR5L RPP25 NFIA

Link: http://amigo.geneontology.org/amigo/term/GO:0000932
